neural tube patterning
Gallus gallus, Gene Ontology annotations

The regionalization process that regulates the coordinated growth that establishes the non-random spatial arrangement of the neural tube.

Identifier: GO:0021532
Parent terms: is a regionalization; part of neural tube development
Child terms with annotated genes: rostrocaudal neural tube patterning (2)
Aspect: biological process
Evidence codes: IEA electronic annotation

Genes annotated directly (3):
- ARL13B (ADP ribosylation factor like GTPase 13B): involved in, IEA
- PTCH1 (patched 1): involved in, IEA
- DSP (desmoplakin): involved in, IEA

Further genes annotated to more specific terms (2):
- ATP6AP2 (ATPase H+ transporting accessory protein 2)
- KDM2B (lysine demethylase 2B)
